Phenotype: Motor delay
Organism: Homo sapiens
Source: Human Phenotype Ontology gene annotations (part 2 of 3)
Further genes annotated only to more specific terms: 373
A type of Developmental delay characterized by a delay in acquiring motor skills.
Identifier: HP:0001270
Synonyms: Delay in development of motor milestones; Delay in motor development; Delayed development of motor milestones; Delayed early motor milestones; Delayed motor development; Delayed motor milestones
Parent terms: is a Neurodevelopmental delay
Child terms with annotated genes: Delayed gross motor development (550); Delayed fine motor development (66); Persistent head lag (37)

Genes with this phenotype in their diseases, continued:
- GRIA1: intellectual developmental disorder, autosomal dominant 67 (OMIM:619927, 2/3)
- GRIA3: X-linked intellectual disability due to GRIA3 mutations (ORPHA:364028, occasional)
- GRIK2: neurodevelopmental disorder with impaired language and ataxia and with or without seizures (OMIM:619580, 2/11)
- GRM1: spinocerebellar ataxia 44 (OMIM:617691, 1/7)
- GTF2E2: trichothiodystrophy 6, nonphotosensitive (OMIM:616943)
- GTPBP1: neurodevelopmental disorder with characteristic facial and ectodermal features and tetraparesis 1 (OMIM:620888, 3/3)
- GTPBP2: Jaberi-Elahi syndrome (OMIM:617988, 15/15)
- GUCY2D: Leber congenital amaurosis (ORPHA:65, occasional)
- GUSB: mucopolysaccharidosis type 7 (OMIM:253220, 1/1)
- H19 (H19 imprinted maternally expressed transcript): Silver-Russell syndrome due to an imprinting defect of 11p15 (ORPHA:231140, occasional); Silver-Russell syndrome due to 11p15 microduplication (ORPHA:231144, occasional)
- H4C5: Tessadori-Van Haaften neurodevelopmental syndrome 3 (OMIM:619950, 3/17)
- HACD1: congenital myopathy 11 (OMIM:619967, 5/5); Congenital fiber-type disproportion myopathy (ORPHA:2020, frequent)
- HADH: Hyperinsulinism due to short chain 3-hydroxylacyl-CoA dehydrogenase deficiency (ORPHA:71212, occasional)
- HADHA: Mitochondrial trifunctional protein deficiency (ORPHA:746, occasional)
- HADHB: Mitochondrial trifunctional protein deficiency (ORPHA:746, occasional)
- HDAC4: 2q37 microdeletion syndrome (OMIM:600430, 6/7)
- HECTD4: neurodevelopmental disorder with seizures, spasticity, and complete or partial agenesis of the corpus callosum (OMIM:620250, 6/6)
- HELLS: immunodeficiency-centromeric instability-facial anomalies syndrome 4 (OMIM:616911, 4/6)
- HEPACAM: megalencephalic leukoencephalopathy with subcortical cysts 2A (OMIM:613925, 4/10); megalencephalic leukoencephalopathy with subcortical cysts 2B, remitting, with or without impaired intellectual development (OMIM:613926, 11/18); Macrocephaly-intellectual disability-autism syndrome (ORPHA:210548, frequent); 1 more
- HERC2: Prader-Willi syndrome (OMIM:176270, very frequent)
- HGSNAT: mucopolysaccharidosis type 3C (OMIM:252930)
- HIBCH: Neurodegeneration due to 3-hydroxyisobutyryl-CoA hydrolase deficiency (ORPHA:88639, very frequent); 3-hydroxyisobutyryl-CoA hydrolase deficiency (OMIM:250620, 1/1)
- HID1: developmental and epileptic encephalopathy 105 with hypopituitarism (OMIM:619983, 7/7)
- HMGA2: Silver-Russell syndrome due to a point mutation (ORPHA:397590, frequent)
- HNMT: intellectual developmental disorder, autosomal recessive 51 (OMIM:616739, occasional)
- HNRNPA2B1: oculopharyngeal muscular dystrophy 2 (OMIM:620460, 1/1)
- HPDL: neurodevelopmental disorder with progressive spasticity and brain white matter abnormalities (OMIM:619026, 12/12)
- HPRT1: Lesch-Nyhan syndrome (OMIM:300322)
- HS2ST1: neurofacioskeletal syndrome with or without renal agenesis (OMIM:619194, 2/2)
- HSD17B4: Perrault syndrome 1 (OMIM:233400, occasional)
- HUWE1: intellectual developmental disorder, X-linked, syndromic, Turner type (OMIM:309590, 20/21)
- HYCC1: leukodystrophy, hypomyelinating, 5 (OMIM:610532)
- IARS2: Cataract-growth hormone deficiency-sensory neuropathy-sensorineural hearing loss-skeletal dysplasia syndrome (ORPHA:436174, very frequent); cataract-growth hormone deficiency-sensory neuropathy-sensorineural hearing loss-skeletal dysplasia syndrome (OMIM:616007, 1/1)
- IDH1: Metaphyseal chondromatosis with D-2-hydroxyglutaric aciduria (ORPHA:99646, occasional)
- IFT140: Leber congenital amaurosis (ORPHA:65, occasional)
- IFT52 (intraflagellar transport 52): short-rib thoracic dysplasia 16 with or without polydactyly (OMIM:617102, 1/1)
- IFT74: Joubert syndrome 40 (OMIM:619582, 1/1)
- IGF1: Growth delay due to insulin-like growth factor type 1 deficiency (ORPHA:73272, occasional); growth delay due to insulin-like growth factor type 1 deficiency (OMIM:608747, 1/1)
- IGF1R: Growth delay due to insulin-like growth factor I resistance (ORPHA:73273, frequent); growth delay due to insulin-like growth factor I resistance (OMIM:270450, 1/4)
- IGF2: Silver-Russell syndrome due to an imprinting defect of 11p15 (ORPHA:231140, occasional); Silver-Russell syndrome due to 11p15 microduplication (ORPHA:231144, occasional); Silver-Russell syndrome 3 (OMIM:616489); 1 more
- IL1RN: sterile multifocal osteomyelitis with periostitis and pustulosis (OMIM:612852, 2/2)
- IL37 (interleukin 37): inflammatory bowel disease (infantile ulcerative colitis) 31, autosomal recessive (OMIM:619398, 1/1)
- IL6ST (interleukin 6 cytokine family signal transducer): Stuve-Wiedemann syndrome 2 (OMIM:619751, 1/3)
- IMPDH1: Leber congenital amaurosis (ORPHA:65, occasional)
- INPP5K: muscular dystrophy, congenital, with cataracts and impaired intellectual development (OMIM:617404, 11/12)
- INPPL1: opsismodysplasia (OMIM:258480, 4/6)
- INS: Isolated permanent neonatal diabetes mellitus (ORPHA:99885, frequent)
- INTS11: neurodevelopmental disorder with motor and language delay, ocular defects, and brain abnormalities (OMIM:620428, 15/15)
- IPO8: VISS syndrome (OMIM:619472, 7/7)
- IQCB1: Leber congenital amaurosis (ORPHA:65, occasional)
- IQSEC1: intellectual developmental disorder with short stature and behavioral abnormalities (OMIM:618687, 5/5)
- ITCH: syndromic multisystem autoimmune disease due to ITCH deficiency (OMIM:613385, 1/1)
- ITGA7: congenital muscular dystrophy due to integrin alpha-7 deficiency (OMIM:613204, 3/3); Congenital fiber-type disproportion myopathy (ORPHA:2020, frequent)
- ITPR1: Spinocerebellar ataxia type 29 (ORPHA:208513, frequent); spinocerebellar ataxia type 29 (OMIM:117360, 14/14); aniridia-cerebellar ataxia-intellectual disability syndrome (OMIM:206700, 6/6)
- ITPR3: immunodeficiency 133 (OMIM:621254, 4/4)
- IVD: Isovaleric acidemia (ORPHA:33, occasional)
- JKAMP: neurodevelopmental disorder with seizures and impaired intellectual and language development (OMIM:621533, 8/8)
- KARS1 (lysyl-tRNA synthetase 1): DEAFNESS, CONGENITAL, AND ADULT-ONSET PROGRESSIVE LEUKOENCEPHALOPATHY (OMIM:619196, 1/1)
- KAT6B: blepharophimosis - intellectual disability syndrome, SBBYS type (OMIM:603736)
- KATNB1: lissencephaly 6 with microcephaly (OMIM:616212, 4/4)
- KBTBD13: Childhood-onset nemaline myopathy (ORPHA:171439, frequent)
- KCNA1: Episodic ataxia type 1 (ORPHA:37612, occasional)
- KCNC3: Spinocerebellar ataxia type 13 (ORPHA:98768, frequent); spinocerebellar ataxia type 13 (OMIM:605259)
- KCNH5: developmental and epileptic encephalopathy 112 (OMIM:620537, 2/4)
- KCNJ11: Isolated permanent neonatal diabetes mellitus (ORPHA:99885, frequent)
- KCNJ13: Leber congenital amaurosis (ORPHA:65, occasional)
- KCNN2: neurodevelopmental disorder with or without variable movement or behavioral abnormalities (OMIM:619725, 9/10)
- KCNQ2: seizures, benign familial neonatal, 1 (OMIM:121200, occasional)
- KDELR2: osteogenesis imperfecta, type 21 (OMIM:619131)
- KDM1A: palatal anomalies-widely spaced teeth-facial dysmorphism-developmental delay syndrome (OMIM:616728)
- KDM2B: neurodevelopmental disorder with congenital cardiac defects and variable renal and ocular abnormalities (OMIM:621474, 4/5)
- KDM3B: Diets-Jongmans syndrome (OMIM:618846, 14/16)
- KDM5C: intellectual developmental disorder, X-linked, syndromic, Claes-Jensen type (OMIM:300534, 3/3)
- KDM6A: Kabuki syndrome 1 (OMIM:147920, 4/10)
- KDM6B: neurodevelopmental disorder with coarse facies and mild distal skeletal abnormalities (OMIM:618505, 33/41)
- KIF7: Macrocephaly with Multiple Epiphyseal Dysplasia and Distinctive Facies (OMIM:607131)
- KLC2: spastic paraplegia, optic atropy, and neuropathy (OMIM:609541)
- KLHL40: Severe congenital nemaline myopathy (ORPHA:171430, frequent)
- KLHL41: Intermediate nemaline myopathy (ORPHA:171433, frequent); Severe congenital nemaline myopathy (ORPHA:171430, frequent); nemaline myopathy 9 (OMIM:615731); 1 more
- KMT2B: dystonia 28, childhood-onset (OMIM:617284, 2/6)
- KMT2C: Kleefstra syndrome due to a point mutation (ORPHA:261652, occasional)
- KMT2D: Kabuki syndrome 1 (OMIM:147920, 4/10)
- KPNA3: spastic paraplegia 88, autosomal dominant (OMIM:620106, 8/8)
- KPTN: macrocephaly-developmental delay syndrome (OMIM:615637, 1/2)
- KRAS (KRas proto-oncogene, GTPase): cardiofaciocutaneous syndrome 1 (OMIM:115150, 1/2)
- LAMA1: ataxia - intellectual disability - oculomotor apraxia - cerebellar cysts syndrome (OMIM:615960)
- LAMA2: muscular dystrophy, limb-girdle, autosomal recessive 23 (OMIM:618138, 1/5); congenital merosin-deficient muscular dystrophy 1A (OMIM:607855, 9/9); Laminin subunit alpha 2-related congenital muscular dystrophy (ORPHA:258, very frequent)
- LAMB1 (laminin subunit beta 1): cobblestone lissencephaly without muscular or ocular involvement (OMIM:615191, 4/4)
- LAMB2: Pierson syndrome (OMIM:609049, 3/4); Pierson syndrome (ORPHA:2670, frequent)
- LAMP2 (lysosome associated membrane protein 2): Danon disease (ORPHA:34587, occasional)
- LARGE1: Congenital muscular dystrophy with intellectual disability (ORPHA:370968, frequent); muscular dystrophy-dystroglycanopathy type B6 (OMIM:608840)
- LARS2: Perrault syndrome 4 (OMIM:615300, 2/17)
- LCA5: Leber congenital amaurosis (ORPHA:65, occasional)
- LGI1: developmental and epileptic encephalopathy 121 (OMIM:621475, 1/1)
- LIAS: lipoic acid synthetase deficiency (OMIM:614462, 1/1)
- LIG1: immunodeficiency 96 (OMIM:619774, 1/1)
- LINGO1: intellectual developmental disorder, autosomal recessive 64 (OMIM:618103, 5/5)
- LMBRD2 (LMBR1 domain containing 2): developmental delay with variable neurologic and brain abnormalities (OMIM:619694, 9/10)
- LMNA (lamin A/C): congenital muscular dystrophy due to LMNA mutation (OMIM:613205)
- LMOD3: Severe congenital nemaline myopathy (ORPHA:171430, frequent)
- LMX1B: 9q33.3q34.11 microdeletion syndrome (ORPHA:495818, very frequent)
- LONP1: CODAS syndrome (OMIM:600373, 10/11)
- LRAT: Leber congenital amaurosis (ORPHA:65, occasional)
- LRP5: Familial exudative vitreoretinopathy (ORPHA:891, occasional)
- LTBP1: Autosomal recessive cutis laxa type 1 (ORPHA:90349, frequent)
- LTBP4: Duchenne muscular dystrophy (ORPHA:98896, very frequent)
- MADD: deeah syndrome (OMIM:619004, 14/14); neurodevelopmental disorder with dysmorphic facies, impaired speech, and hypotonia (OMIM:619005, 7/8)
- MAGEL2: Prader-Willi syndrome (OMIM:176270, very frequent); Schaaf-Yang syndrome (ORPHA:398069, very frequent)
- MAN1B1: Rafiq syndrome (OMIM:614202, 7/7)
- MAN2B1: Alpha-mannosidosis, infantile form (ORPHA:309282, frequent)
- MAN2C1: congenital disorder of deglycosylation 2 (OMIM:619775, 4/4)
- MAOA: Brunner syndrome (OMIM:300615, occasional)
- MAP2K1: cardiofaciocutaneous syndrome 1 (OMIM:115150, 1/2)
- MAP2K2 (mitogen-activated protein kinase kinase 2): cardiofaciocutaneous syndrome 1 (OMIM:115150, 1/2)
- MAP3K20: Congenital fiber-type disproportion myopathy (ORPHA:2020, frequent); myopathy, centronuclear, 6, with fiber-type disproportion (OMIM:617760, 3/5)
- MAPRE2: skin creases, congenital symmetric circumferential, 2 (OMIM:616734)
- MARK2: autosomal dominant intellectual developmental disorder 76 (OMIM:621285, 18/29)
- MARS1: severe early-onset pulmonary alveolar proteinosis due to MARS deficiency (OMIM:615486, 1/1); spastic paraplegia 70, autosomal recessive (OMIM:620323, 4/4)
- MAU2: Cornelia de Lange syndrome 7 (OMIM:621570, 1/1)
- MBD5: intellectual developmental disorder, autosomal dominant 1 (OMIM:156200, 2/2)
- MBTPS2: IFAP syndrome 1, with or without BRESHECK syndrome (OMIM:308205, 1/13)
- MCEE: methylmalonic acidemia due to methylmalonyl-CoA epimerase deficiency (OMIM:251120, 1/1)
- MCM3AP: peripheral neuropathy, autosomal recessive, with or without impaired intellectual development (OMIM:618124, 2/4)
- MDGA2: developmental and epileptic encephalopathy 122 (OMIM:621608, 1/1)
- MECR: MEPAN syndrome (ORPHA:508093, frequent)
- MED12: FG syndrome 1 (OMIM:305450)
- MED12L: Nizon-Isidor syndrome (OMIM:618872, 4/6)
- MED13L: cardiac anomalies - developmental delay - facial dysmorphism syndrome (OMIM:616789); Developmental delay-facial dysmorphism syndrome due to MED13L deficiency (ORPHA:369891, very frequent)
- MED27: neurodevelopmental disorder with spasticity, cataracts, and cerebellar hypoplasia (OMIM:619286, 13/15)
- MEF2C: neurodevelopmental disorder with hypotonia, stereotypic hand movements, and impaired language (OMIM:613443, 6/6)
- MEG3: Temple syndrome due to maternal uniparental disomy of chromosome 14 (ORPHA:96184, very frequent); Temple syndrome due to paternal 14q32.2 hypomethylation (ORPHA:254531, very frequent); Temple syndrome due to paternal 14q32.2 microdeletion (ORPHA:254525, very frequent)
- MEGF10 (multiple EGF like domains 10): MEGF10-related myopathy (OMIM:614399)
- MFF: MFF-related encephalopathy due to mitochondrial and peroxisomal fission defect (ORPHA:485421, frequent); encephalopathy due to defective mitochondrial and peroxisomal fission 2 (OMIM:617086, 4/4)
- MICU1: proximal myopathy with extrapyramidal signs (OMIM:615673, 13/13)
- MKRN3: Prader-Willi syndrome (OMIM:176270, very frequent)
- MKRN3-AS1: Prader-Willi syndrome (OMIM:176270, very frequent)
- MLC1: megalencephalic leukoencephalopathy with subcortical cysts 1 (OMIM:604004)
- MLIP: myopathy with myalgia, increased serum creatine kinase, and with or without episodic rhabdomyolysis 1 (OMIM:620138, 1/1)
- MMP13 (matrix metallopeptidase 13): metaphyseal chondrodysplasia, Spahr type (OMIM:250400)
- MN1: CEBALID syndrome (OMIM:618774, 19/20)
- MORC2: Charcot-Marie-Tooth disease axonal type 2Z (OMIM:616688, occasional)
- MPDZ: hydrocephalus, nonsyndromic, autosomal recessive 2 (OMIM:615219)
- MPV17: mitochondrial DNA depletion syndrome 6 (hepatocerebral type) (OMIM:256810, 4/8)
- MPZ: Charcot-Marie-Tooth disease type 1B (ORPHA:101082, occasional); Charcot-Marie-Tooth disease (OMIM:180800); neuropathy, congenital hypomyelinating, 2 (OMIM:618184, 3/3); 1 more
- MRPS25: combined oxidative phosphorylation deficiency 50 (OMIM:619025, 1/1)
- MSL2: Karayol-Borroto-Haghshenas neurodevelopmental syndrome (OMIM:620985, 4/4)
- MSTO1: mitochondrial myopathy-cerebellar ataxia-pigmentary retinopathy syndrome (OMIM:617675); Mitochondrial myopathy-cerebellar ataxia-pigmentary retinopathy syndrome (ORPHA:502423, frequent)
- MT-ATP6: Isolated ATP synthase deficiency (ORPHA:254913, frequent)
- MT-ATP8: Isolated ATP synthase deficiency (ORPHA:254913, frequent)
- MT-CO1: MELAS (ORPHA:550, occasional)
- MT-CO2: MELAS (ORPHA:550, occasional)
- MT-CO3: MELAS (ORPHA:550, occasional)
- MT-ND1: MELAS (ORPHA:550, occasional)
- MT-ND4 (mitochondrially encoded NADH dehydrogenase 4): MELAS (ORPHA:550, occasional)
- MT-ND5: MELAS (ORPHA:550, occasional)
- MT-ND6: MELAS (ORPHA:550, occasional)
- MT-TF: MELAS (ORPHA:550, occasional)
- MT-TH: MELAS (ORPHA:550, occasional)
- MT-TL1: MELAS (ORPHA:550, occasional)
- MT-TN: mitochondrial complex IV deficiency, nuclear type 1 (OMIM:220110)
- MT-TQ: MELAS (ORPHA:550, occasional)
- MT-TS1: MELAS (ORPHA:550, occasional); mitochondrial complex IV deficiency, nuclear type 1 (OMIM:220110)
- MT-TS2: MELAS (ORPHA:550, occasional)
- MT-TW: MELAS (ORPHA:550, occasional)
- MTM1: X-linked myotubular myopathy (OMIM:310400)
- MTMR14: autosomal dominant centronuclear myopathy (OMIM:160150)
- MTMR2: Charcot-Marie-Tooth disease type 4B1 (OMIM:601382)
- MTPAP: Autosomal recessive spastic ataxia-optic atrophy-dysarthria syndrome (ORPHA:254343, frequent)
- MUSK (muscle associated receptor tyrosine kinase): congenital myasthenic syndrome 4C (OMIM:608931)
- MYCN: Megalencephaly-Polydactyly Syndrome (OMIM:620748, 2/2)
- MYH3: Freeman-Sheldon syndrome (OMIM:193700, 28/28)
- MYL1: congenital myopathy with reduced type 2 muscle fibers (OMIM:618414)
- MYL2 (myosin light chain 2): Congenital fiber-type disproportion myopathy (ORPHA:2020, frequent)
- MYMK: Carey-Fineman-Ziter syndrome 1 (OMIM:254940, 8/8)
- MYO18B: Klippel-Feil anomaly-myopathy-facial dysmorphism syndrome (OMIM:616549, 1/2)
- MYO7A: Usher syndrome type 1B (OMIM:276900); Usher syndrome type 1 (ORPHA:231169, frequent)
- MYO9A: myasthenic syndrome, congenital, 24, presynaptic (OMIM:618198)
- MYOD1: myopathy, congenital, with diaphragmatic defects, respiratory insufficiency, and dysmorphic facies (OMIM:618975, 2/2)
- MYPN: Cap myopathy (ORPHA:171881, frequent); Childhood-onset nemaline myopathy (ORPHA:171439, frequent)
- MYRF: cardiac-urogenital syndrome (OMIM:618280, very rare)
- MYT1L: MYT1L-related developmental delay-intellectual disability-obesity syndrome (ORPHA:647799, frequent)
- NAA10: microphthalmia, syndromic 1 (OMIM:309800, 4/4)
- NAA15: intellectual developmental disorder, autosomal dominant 50, with behavioral abnormalities (OMIM:617787, 31/32)
- NAA60: basal ganglia calcification, idiopathic, 9, autosomal recessive (OMIM:620786, 1/10)
- NALCN: congenital contractures of the limbs and face, hypotonia, and developmental delay (OMIM:616266, 14/14); Congenital limbs-face contractures-hypotonia-developmental delay syndrome (ORPHA:562528, frequent)
- NANS: spondyloepimetaphyseal dysplasia, Genevieve type (OMIM:610442)
- NDP: Familial exudative vitreoretinopathy (ORPHA:891, occasional)
- NDRG1: Charcot-Marie-Tooth disease type 4D (OMIM:601455, 2/2); Charcot-Marie-Tooth disease type 4D (ORPHA:99950, frequent)
- NDUFA12: mitochondrial complex I deficiency, nuclear type 23 (OMIM:618244, 1/1)
- NDUFA8: mitochondrial complex I deficiency, nuclear type 37 (OMIM:619272, 1/2)
- NDUFS2 (NADH:ubiquinone oxidoreductase core subunit S2): mitochondrial complex I deficiency, nuclear type 6 (OMIM:618228, 3/6)
- NEB: nemaline myopathy 2 (OMIM:256030); Intermediate nemaline myopathy (ORPHA:171433, frequent); Severe congenital nemaline myopathy (ORPHA:171430, frequent); 1 more
- NEFL (neurofilament light chain): Charcot-Marie-Tooth disease type 1F (ORPHA:101085, frequent); Charcot-Marie-Tooth disease type 2E (OMIM:607684, occasional); Charcot-Marie-Tooth disease dominant intermediate G (OMIM:617882); 2 more
- NEK1: short-rib thoracic dysplasia 6 with or without polydactyly (OMIM:263520, very rare)
- NEU1: Juvenile sialidosis type 2 (ORPHA:93399, occasional)
- NFIB: macrocephaly, acquired, with impaired intellectual development (OMIM:618286, 11/16)
- NFIX: Marshall-Smith syndrome (OMIM:602535); 19p13.3 microduplication syndrome (ORPHA:447980, frequent); Malan overgrowth syndrome (OMIM:614753, 3/5)
- NIPA1: 15q11.2 microdeletion syndrome (ORPHA:261183, frequent)
- NIPA2: 15q11.2 microdeletion syndrome (ORPHA:261183, frequent)
- NIPBL (NIPBL cohesin loading factor): Cornelia de Lange syndrome 1 (OMIM:122470, 7/7)
- NKX2-1: brain-lung-thyroid syndrome (OMIM:610978); Brain-lung-thyroid syndrome (ORPHA:209905, occasional); hereditary progressive chorea without dementia (OMIM:118700, 4/4)
- NKX2-5 (NK2 homeobox 5): Deletion 5q35 syndrome (ORPHA:1627, frequent)
- NKX3-2: spondylo-megaepiphyseal-metaphyseal dysplasia (OMIM:613330, 1/3)
- NKX6-2: spastic ataxia 8, autosomal recessive, with hypomyelinating leukodystrophy (OMIM:617560, 18/18)
- NMNAT1 (nicotinamide nucleotide adenylyltransferase 1): Leber congenital amaurosis (ORPHA:65, occasional)
- NONO: intellectual developmental disorder, X-linked, syndromic 34 (OMIM:300967)
- NOTCH3: autosomal recessive cerebral arteriopathy with subcortical infarcts and leukoencephalopathy 1 (OMIM:621295, 3/5); lateral meningocele syndrome (OMIM:130720)
- NOVA2: neurodevelopmental disorder with or without autistic features and/or structural brain abnormalities (OMIM:618859, 6/6)
- NPAP1: Prader-Willi syndrome (OMIM:176270, very frequent)
- NRAP: dilated cardiomopathy 2N (OMIM:621595, 1/1)
- NRAS: Noonan syndrome 6 (OMIM:613224, 9/12)
- NRCAM: neurodevelopmental disorder with neuromuscular and skeletal abnormalities (OMIM:619833, 3/10)
- NSD1: Deletion 5q35 syndrome (ORPHA:1627, frequent); Sotos syndrome (OMIM:117550, 1/2)
- NSUN6: intellectual developmental disorder, autosomal recessive 82 (OMIM:620779, 2/3)
- NT5C2: Autosomal recessive spastic paraplegia type 45 (ORPHA:320396, frequent); hereditary spastic paraplegia 45 (OMIM:613162, 2/2)
- NTNG2: neurodevelopmental disorder with behavioral abnormalities, absent speech, and hypotonia (OMIM:618718, 16/16)
- NUDT2: intellectual developmental disorder with or without peripheral neuropathy (OMIM:619844, 5/5)
- NUP54: dystonia 37, early-onset, with striatal lesions (OMIM:620427, 3/3)
- NUS1: intellectual developmental disorder, autosomal dominant 55, with seizures (OMIM:617831, 2/6)
- OFD1: Joubert syndrome 10 (OMIM:300804, 1/1)
- OGDH: oxoglutaricaciduria (OMIM:203740, 1/2)
- OPA1: Behr syndrome (OMIM:210000)
- ORC6: Meier-Gorlin syndrome 3 (OMIM:613803, occasional)
- OTX2: Leber congenital amaurosis (ORPHA:65, occasional)
- PACSIN3: congenital myopathy 27 (OMIM:621343, 1/3)
- PAK1 (p21 (RAC1) activated kinase 1): intellectual developmental disorder with macrocephaly, seizures, and speech delay (OMIM:618158, 2/2)
- PAX7: myopathy, congenital, progressive, with scoliosis (OMIM:618578)
- PBX1: congenital anomalies of kidney and urinary tract syndrome with or without hearing loss, abnormal ears, or developmental delay (OMIM:617641)
- PCBD1: pterin-4 alpha-carbinolamine dehydratase 1 deficiency (OMIM:264070, 1/13)
- PCDH15: Usher syndrome type 1F (OMIM:602083, 1/8); Usher syndrome type 1 (ORPHA:231169, frequent)
- PCDH19: PCDH19 clustering epilepsy (ORPHA:714652, frequent)
- PCYT1A: Leber congenital amaurosis (ORPHA:65, occasional)
- PDE10A: Infantile-onset generalized dyskinesia with orofacial involvement (ORPHA:494526, frequent); infantile-onset generalized dyskinesia with orofacial involvement (OMIM:616921)
- PDK3: X-linked Charcot-Marie-Tooth disease type 6 (ORPHA:352675, occasional)
- PDX1 (pancreatic and duodenal homeobox 1): Isolated permanent neonatal diabetes mellitus (ORPHA:99885, frequent)
- PET117: mitochondrial complex IV deficiency, nuclear type 19 (OMIM:619063, 2/2)
- PGAP1: intellectual disability, autosomal recessive 42 (OMIM:615802, 3/3)
- PGAP2: hyperphosphatasia with impaired intellectual development syndrome 3 (OMIM:614207, 3/3)
- PGM1: PGM1-congenital disorder of glycosylation (OMIM:614921, 3/11)
- PHKA2: glycogen storage disease IXa1 (OMIM:306000, 1/15)
- PHKG2: glycogen storage disease IXc (OMIM:613027, 2/3)
- PI4K2A (phosphatidylinositol 4-kinase type 2 alpha): neurodevelopmental disorder with hyperkinetic movements, seizures, and structural brain abnormalities (OMIM:620732, 4/4)
- PIEZO2: arthrogryposis, distal, with impaired proprioception and touch (OMIM:617146, 10/10)
- PIGA: multiple congenital anomalies-hypotonia-seizures syndrome 2 (OMIM:300868, 2/2)
- PLAG1 (PLAG1 zinc finger): Silver-Russell syndrome due to a point mutation (ORPHA:397590, frequent)
- PLEC: autosomal recessive limb-girdle muscular dystrophy type 2Q (OMIM:613723); Plectin-related limb-girdle muscular dystrophy R17 (ORPHA:254361, frequent)
- PLPBP: epilepsy, early-onset, vitamin B6-dependent (OMIM:617290, 4/6)
- PLXND1: Moebius syndrome (ORPHA:570, frequent)
- PMP22: Charcot-Marie-Tooth disease (OMIM:180800); Charcot-Marie-Tooth disease type 3 (OMIM:145900, 1/1)
- PNKP: microcephaly, seizures, and developmental delay (OMIM:613402)
- PNP: purine nucleoside phosphorylase deficiency (OMIM:613179)
- PNPLA2: Neutral lipid storage disease with myopathy (ORPHA:98908, frequent)
- POGZ: intellectual disability-microcephaly-strabismus-behavioral abnormalities syndrome (OMIM:616364, 13/22)
- POLD3: immunodeficiency 122 (OMIM:620869, 1/2)
- POLR1A: acrofacial dysostosis Cincinnati type (OMIM:616462, 1/1)
- POLR1D: Treacher Collins syndrome 2 (OMIM:613717, 1/7)
- POLR3GL: short stature, oligodontia, dysmorphic facies, and motor delay (OMIM:619234, 3/3)
- POMGNT1: muscular dystrophy-dystroglycanopathy (congenital with impaired intellectual development), type B, 3 (OMIM:613151); autosomal recessive limb-girdle muscular dystrophy type 2O (OMIM:613157, occasional)
- POMGNT2: muscular dystrophy-dystroglycanopathy type C8 (OMIM:618135, 1/3)
- POMK: muscular dystrophy-dystroglycanopathy type C12 (OMIM:616094, 2/2)
- POMT1: Congenital muscular dystrophy with intellectual disability (ORPHA:370968, frequent); Congenital muscular dystrophy without intellectual disability (ORPHA:370980, frequent); autosomal recessive limb-girdle muscular dystrophy type 2K (OMIM:609308)
- POMT2: Congenital muscular dystrophy with intellectual disability (ORPHA:370968, frequent); muscular dystrophy-dystroglycanopathy (congenital with impaired intellectual development), type B, 2 (OMIM:613156); autosomal recessive limb-girdle muscular dystrophy type 2N (OMIM:613158)
- PPFIBP1: neurodevelopmental disorder with seizures, microcephaly, and brain abnormalities (OMIM:620024, 15/16)
- PPIL1: pontocerebellar hypoplasia, type 14 (OMIM:619301, 9/9)
